Organism: Canis lupus familiaris
Source: Gene Ontology annotations
Aspect: molecular function
Evidence codes: IEA electronic annotation

Genes annotated directly (1):
- CYP1A1 (cytochrome P450 family 1 subfamily A member 1): enables, IEA

Further genes annotated to more specific terms (10):
CYP2J2, CYP2F1, CYP2S1, CYP2E1, LOC484492, CYP2A13, CYP2B6, CYP1A2, CYP2A7, LOC476453

GO term: arachidonate monooxygenase activity
Catalysis of the incorporation of one atom from molecular oxygen into arachidonic acid and the reduction of the other atom of oxygen to water.
Identifier: GO:0008391
Synonyms: arachidonic acid monooxygenase activity
Parent terms: is a monooxygenase activity; is a oxidoreductase activity, acting on paired donors, with incorporation or reduction of molecular oxygen
Child terms with annotated genes: arachidonate epoxygenase activity (11)
